GSY2
Saccharomyces cerevisiae, YeastEnrichr library PPI Hubs BioGRID 2018

Set type: interaction partners of the named gene

Genes (55):
- ADE17 (bifunctional phosphoribosylaminoimidazolecarboxamide formyltransferase/IMP cyclohydrolase ADE17)
- ADE5
- AKL1 (serine/threonine protein kinase AKL1)
- BBC1 (Bbc1p)
- BMH1 (14-3-3 family protein BMH1)
- BUB3 (Bub3p)
- CCR4 (CCR4-NOT core exoribonuclease subunit CCR4)
- CDC15 (serine/threonine protein kinase CDC15)
- CDC28 (cyclin-dependent serine/threonine-protein kinase CDC28)
- CHK1 (serine/threonine protein kinase CHK1)
- CMR1 (Cmr1p)
- DHH1 (DExD/H-box ATP-dependent RNA helicase DHH1)
- ENT3 (Ent3p)
- ESA1 (NuA4 histone acetyltransferase complex catalytic subunit ESA1)
- FMP48 (protein kinase FMP48)
- FRK1 (protein kinase FRK1)
- GAC1 (protein phosphatase regulator GAC1)
- GCD7 (translation initiation factor eIF2B subunit beta)
- GDB1 (bifunctional 4-alpha-glucanotransferase/amylo-alpha-1,6-glucosidase)
- GIN4 (protein kinase GIN4)
- GIP2 (Gip2p)
- GLC7 (type 1 serine/threonine-protein phosphatase catalytic subunit GLC7)
- GLG1 (glycogenin glucosyltransferase GLG1)
- GLG2 (glycogenin glucosyltransferase GLG2)
- GSY1 (glycogen (starch) synthase GSY1)
- GSY2 (glycogen (starch) synthase GSY2)
- HRR25 (serine/threonine protein kinase HRR25)
- ISW1 (chromatin-remodeling ATPase ISW1)
- KSP1 (putative serine/threonine protein kinase KSP1)
- MCK1 (serine/threonine/tyrosine protein kinase MCK1)
- MEK1 (serine/threonine protein kinase MEK1)
- MES1 (methionine--tRNA ligase MES1)
- MSH2 (mismatch repair ATPase MSH2)
- NAM7 (ATP-dependent RNA helicase NAM7)
- PCL10 (Pcl10p)
- PCL8 (Pcl8p)
- PHO85 (cyclin-dependent serine/threonine-protein kinase PHO85)
- PIG1 (protein phosphatase regulator PIG1)
- PIG2 (putative protein phosphatase regulator PIG2)
- PKH2 (serine/threonine protein kinase PKH2)
- PKP2 (protein kinase PKP2)
- PSE1 (importin PSE1)
- PSK1 (serine/threonine protein kinase PSK1)
- PTK2 (protein kinase PTK2)
- PUF3 (mRNA-binding protein PUF3)
- RIM11 (serine/threonine protein kinase RIM11)
- RRD1 (peptidylprolyl isomerase RRD1)
- RSP5 (NEDD4 family E3 ubiquitin-protein ligase)
- RTT102 (Rtt102p)
- SBP1 (Sbp1p)
- SPT10 (Spt10p)
- SSB2 (Hsp70 family ATPase SSB2)
- TPK1 (cAMP-dependent protein kinase catalytic subunit TPK1)
- UBC
- YGK3 (serine/threonine protein kinase YGK3)
